N-acylphosphatidylethanolamine-specific phospholipase D activity
Bos taurus, Gene Ontology annotations

Catalysis of the reaction: an N-acyl-1,2-diacyl-sn-glycero-3-phosphoethanolamine (NAPE) + H2O = an N-acylethanolamine (NAE) + a 1,2-diacyl-sn-glycero-3-phosphate + H+.

Identifier: GO:0070290
Synonyms: N-acyl-phosphatidylethanolamine-specific phospholipase D activity; NAPE-specific phospholipase D activity
Parent terms: is a D-type glycerophospholipase activity
Aspect: molecular function
Evidence codes: IBA biological aspect of ancestor; IEA electronic annotation; ISS sequence or structural similarity

Genes annotated directly (1):
- NAPEPLD (N-acyl phosphatidylethanolamine phospholipase D): enables, IEA; ISS; IBA
